Organism: Mus musculus
Source: Gene Ontology annotations
Aspect: biological process
Further genes annotated only to more specific terms: 409
Evidence codes: IEA electronic annotation; ISO sequence orthology; ISS sequence or structural similarity

Genes annotated directly (1):
- Zdhhc7 (zinc finger, DHHC domain containing 7): involved in, ISS; IEA; ISO

GO term: negative regulation of catabolic process
Any process that stops, prevents, or reduces the frequency, rate or extent of the chemical reactions and pathways resulting in the breakdown of substances.
Identifier: GO:0009895
Synonyms: down regulation of catabolic process; down-regulation of catabolic process; downregulation of catabolic process; negative regulation of breakdown; negative regulation of catabolism; negative regulation of degradation
Parent terms: is a negative regulation of metabolic process; is a regulation of catabolic process
Regulates: negatively regulates catabolic process
Child terms with annotated genes: negative regulation of autophagy (103); negative regulation of collagen catabolic process (1); negative regulation of nucleotide catabolic process (24); negative regulation of amine catabolic process (1); negative regulation of protein catabolic process (151); negative regulation of glycogen catabolic process (4); negative regulation of lipid catabolic process (34); negative regulation of RNA catabolic process (107); negative regulation of ornithine catabolic process (1); negative regulation of DNA catabolic process (4); negative regulation of glucose catabolic process to lactate via pyruvate (3); negative regulation of hydrogen peroxide catabolic process (1); negative regulation of receptor catabolic process (4)
